# beta thalassemia

Organism: Xenopus tropicalis
Source: Alliance of Genome Resources disease annotations
Evidence codes: IEA electronic annotation

A thalassemia characterized by the reduced or absent synthesis of the beta globin chains of hemoglobin.

Associated genes (48):
- apob (apolipoprotein B): marker via orthology, IEA based on APOB (Hsa)
- apoe (apolipoprotein E): marker via orthology, IEA based on APOE (Hsa)
- azgp1 (provisional) (alpha-2-glycoprotein 1, zinc-binding (provisional)): implicated via orthology, IEA based on HFE (Hsa)
- bcl11a (BCL11A, BAF complex component): implicated via orthology, IEA based on BCL11A (Hsa)
- cfb (complement factor B): marker via orthology, IEA based on CFB (Hsa)
- col1a1 (collagen, type I, alpha 1): implicated via orthology, IEA based on COL1A1 (Hsa)
- gata1 (GATA binding protein 1): implicated via orthology, IEA based on GATA1 (Hsa)
- gh2 (growth hormone 2): implicated via orthology, IEA based on GH1 (Hsa)
- gsr (glutathione reductase): marker via orthology, IEA based on GSR (Hsa)
- gstt1 (glutathione S-transferase theta 1): implicated via orthology, IEA based on GSTT1 (Hsa)
- hamp (hepcidin 1): marker via orthology, IEA based on HAMP (Hsa)
- hbe1 (hemoglobin subunit epsilon 1): implicated via orthology, IEA based on HBB (Hsa)
- hbe1.2 (hemoglobin subunit epsilon gene 2): implicated via orthology, IEA based on HBB (Hsa), Hbb-b1 (Mmu)
- hbg2 (hemoglobin subunit gamma 2): implicated via orthology, IEA based on HBB (Hsa), Hbb-b1 (Mmu)
- hbs1l (HBS1 like translational GTPase): implicated via orthology, IEA based on HBS1L (Hsa)
- il6 (interleukin 6): marker via orthology, IEA based on IL6 (Hsa)
- LOC100490728 (major histocompatibility complex class I-related gene protein-like): implicated via orthology, IEA based on HFE (Hsa)
- LOC101734132 (Krueppel-like factor 1): implicated via orthology, IEA based on Klf1 (Mmu)
- LOC101735171 (hemoglobin subunit beta-2): implicated via orthology, IEA based on HBB (Hsa), Hbb-b1 (Mmu)
- mhc1-uaa (major histocompatibility complex, class I, UA alpha chain): implicated via orthology, IEA based on HFE (Hsa)
- mhc1-uba1.2 (major histocompatibility complex, class 1, UB alpha chain, subfamily 1, member 2): implicated via orthology, IEA based on HFE (Hsa)
- mhc1-uba12 (major histocompatibility complex, class 1, UB alpha chain, subfamily 12): implicated via orthology, IEA based on HFE (Hsa)
- mhc1-uba13 (major histocompatibility complex, class 1, UB alpha chain, subfamily 13, member 1): implicated via orthology, IEA based on HFE (Hsa)
- mhc1-uba13.2 (major histocompatibility complex, class 1, UB alpha chain, subfamily 13, member 2): implicated via orthology, IEA based on HFE (Hsa)
- mhc1-uba13.3 (major histocompatibility complex, class 1, UB alpha chain, subfamily 13, member 3): implicated via orthology, IEA based on HFE (Hsa)
- mhc1-uba13.4 (major histocompatibility complex, class 1, UB alpha chain, subfamily 13, member 4): implicated via orthology, IEA based on HFE (Hsa)
- mhc1-uba14 (major histocompatibility complex, class 1, UB alpha chain, subfamily 14): implicated via orthology, IEA based on HFE (Hsa)
- mhc1-uba15 (major histocompatibility complex, class 1, UB alpha chain, subfamily 15): implicated via orthology, IEA based on HFE (Hsa)
- mhc1-uba16 (major histocompatibility complex, class 1, UB alpha chain, subfamily 16, member 1): implicated via orthology, IEA based on HFE (Hsa)
- mhc1-uba16.2 (major histocompatibility complex, class 1, UB alpha chain, subfamily 16 member 2): implicated via orthology, IEA based on HFE (Hsa)
- mhc1-uba16.3 (major histocompatibility complex, class 1, UB alpha chain, subfamily 16, member 3): implicated via orthology, IEA based on HFE (Hsa)
- mhc1-uba2.2 (major histocompatibility complex, class 1, UB alpha chain, subfamily 2, member 2): implicated via orthology, IEA based on HFE (Hsa)
- mhc1-uba4 (major histocompatibility complex, class 1, UB alpha chain, subfamily 4): implicated via orthology, IEA based on HFE (Hsa)
- mhc1-uba5 (major histocompatibility complex, class 1, UB alpha chain, subfamily 5): implicated via orthology, IEA based on HFE (Hsa)
- mhc1-uba6 (major histocompatibility complex, class 1, UB alpha chain, subfamily 6, member 1): implicated via orthology, IEA based on HFE (Hsa)
- mhc1-uba7.2 (major histocompatibility complex, class 1, UB alpha chain, subfamily 7, member 2): implicated via orthology, IEA based on HFE (Hsa)
- mhc1-uba7.3 (major histocompatibility complex, class 1, UB alpha chain, subfamily 7, member 3): implicated via orthology, IEA based on HFE (Hsa)
- mhc1-uba7.4 (major histocompatibility complex, class 1, UB alpha chain, subfamily 7, member 4): implicated via orthology, IEA based on HFE (Hsa)
- mhc1-uba7.5 (major histocompatibility complex, class 1, UB alpha chain, subfamily 7, member 5): implicated via orthology, IEA based on HFE (Hsa)
- mhc1-uba7.6 (major histocompatibility complex, class 1, UB alpha chain, subfamily 7, member 6): implicated via orthology, IEA based on HFE (Hsa)
- mhc1-uca (major histocompatibility complex, class 1, UC alpha chain): implicated via orthology, IEA based on HFE (Hsa)
- mhc1-uda (major histocompatibility complex, class 1, UD alpha chain): implicated via orthology, IEA based on HFE (Hsa)
- mhc2-dab (major histocompatibility complex, class II, DA beta): implicated via orthology, IEA based on HLA-DQB1 (Hsa)
- mr1l (major histocompatibility complex, class I-related like): implicated via orthology, IEA based on HFE (Hsa)
- pon2 (paraoxonase 2): marker via orthology, IEA based on PON1 (Hsa)
- tert (telomerase reverse transcriptase): marker via orthology, IEA based on TERT (Hsa)
- tnf (tumor necrosis factor): implicated via orthology, IEA based on TNF (Hsa)
- XB5745823 (uncharacterized XB5745823): implicated via orthology, IEA based on HBB (Hsa)

Further genes annotated to more specific terms (1):
ins

Identifier: DOID:12241
Synonyms: Beta-thalassemia, lermontov type; beta thalassemias; beta Type Microcytemia; beta Type Microcytemias; beta Type Thalassemia; beta Type Thalassemias
Parent terms: is a thalassemia
Child terms with annotated genes: autosomal dominant beta thalassemia (5); beta-thalassemia major (2); delta beta-thalassemia (5); X-linked thrombocytopenia with beta-thalassemia (1)
